Gene list: hsa-miR-3678-3p
Species: Homo sapiens
Database: Harmonizome dataset TargetScan Predicted Nonconserved microRNA Targets
Link: http://www.targetscan.org/cgi-bin/targetscan/vert_70/targetscan.cgi?mirg=hsa-miR-3678-3p
Set type: microRNA
Association: target gene-microRNA associations predicted using nonconserved miRNA seed sequences
Measurement: association by computational motif search

Genes (538):
MRPS21, NLRP1, SRXN1, XPO1, POLR1D, MMP19, CFAP69, ALOX12, ANKRD53, VEZT, OCLN, AP3B1, NUP42, MED13L, CCZ1, EDA2R, CYP4Z1, IRF4, PRXL2B, CFAP221, GAPVD1, SALL3, PTGES3, GLRA1, CSGALNACT2,
TCHHL1, SLC39A8, PCNA, CDV3, FBLN1, CCZ1B, SOS2, ANKRD10, PDS5B, PTPRE, CD1E, POLE4, NAA25, ADCY2, ODAM, DPY19L4, ARL13B, CDC25C, HBS1L, NSD3, FKBP15, TRIM52, IGSF9B, ZNF689, PSME4,
TOMM5, RBM18, RSPH10B, TWNK, SERF1A, SYNPO2, TXNIP, LYSMD4, TRIQK, GOLGA6L9, MRPL42, UNG, ATP2A2, WIZ, TCF21, DTD1, SERF1B, TRIM14, S100A14, RSPH10B2, CDH17, NBEAL1, LGALS3BP, ZFP1, GOSR1,
ENOSF1, NEMP2, GSPT2, IFIH1, ZSWIM3, TINF2, THPO, ZNF831, KCNJ10, PUM2, USP21, ZNF714, NSD2, OSBPL10, RNF145, DLST, TMEM35A, TBR1, ZNF449, DDB1, C6orf141, APLF, AKT2, CAMK2N1, LYZL6,
RFTN2, RASSF3, ATG14, TNIK, PRH2, HLCS, USP11, RUSC1, KRTAP9-9, PMVK, PRPF4, ARHGAP11A, B4GALT1, LPA, TBC1D8B, KCNE3, DCDC1, TNS3, SEPTIN8, BIK, PTAR1, PPP6R3, IL17F, SUSD1, ZNF780B,
MED20, ZDHHC11, HAS1, TMEM98, TMEM26, ATP11B, KIF20B, ZSCAN26, ADGRE1, PRDM1, ACAD10, PGM5, GADD45G, RPGRIP1L, RTN1, TBC1D19, PRRT2, MTFR1L, ID4, ZNF497, ENTPD7, DOK6, ISLR, CSTF2T, ZNF75D,
CMKLR1, HDAC2, H2AJ, ERICH4, TMEM168, BRWD1, GPN2, TBC1D5, POP4, RNF8, RP2, ZHX3, SH3GL2, SOCS4, TMEM125, MAGED2, APRG1, NRG3, BHLHE22, ANKRD46, FBXO3, AHI1, CILP, COQ7, TMEM221,
COPS8, IL2RB, FDFT1, GIT1, SYT13, OTUB2, PDXDC1, GLRX5, ZNF197, CWC15, C9orf152, EFCAB5, RUNX1, CCNF, ATXN7L3, SERPINB5, ZNF772, NT5C2, IL17REL, EPCIP, CLEC2D, GOLGA3, PLEKHA7, TBC1D1, CYB5D1,
B4GALNT1, BAALC, LAMA4, FGA, TIA1, EMCN, POF1B, IL17RD, CCP110, KNL1, STRADA, CHST4, TTC22, USP40, SUFU, MMP13, LMNTD1, SLC35B2, USP13, MS4A7, PPP1R12B, TRAPPC8, ERLEC1, SPARCL1, FZD10,
PIF1, BMPR1B, DCP1A, USP9X, MFF, ALPL, NCEH1, RSPO3, KRTAP7-1, PAH, BORCS5, ABLIM1, LRRC10B, CEP152, NIBAN1, ZFYVE28, RAB20, ZNF521, PHOX2B, SON, SDK2, GLDN, EYA1, RUFY2, CRTC3,
PPP2R5A, NXPE1, KHDRBS1, CARINH, UQCR10, PPP1R16B, PIGL, ABHD12, GUCA1C, C22orf23, LURAP1L, DCP2, JAGN1, ANKRD50, ZNF512, FLT4, ACP3, ZC3HAV1, GNA12, PARPBP, CCDC152, PRIMA1, SVIL, DLD, GABRP,
CYP2C18, CC2D2B, ATN1, RABL6, ARHGAP29, COTL1, CADM3, CXCL10, SPG7, WDR33, STIL, FAM178B, LAPTM5, KRT20, B3GNT6, IL11RA, SMARCC2, TPBG, LYPLA1, BNIP3, CNDP2, MAGEC1, POGLUT3, MCEMP1, ZFP41,
SSX5, ZNF587, MYOF, CPPED1, DDX51, SERP1, GUCY1A1, MVB12B, ZMAT3, BTBD8, GPX8, SSX4B, CD164, SNCA, GIPC3, LAMC2, TRIT1, SSH1, TNRC6A, ISX, SLC2A10, DTD2, OPA1, COX6A1, LDLRAD3,
ZC3H14, CYP4F22, AQP2, CAMLG, MXI1, SLC47A1, ARB2A, DCTD, FAM117B, SLC18A3, PPP1R3C, SSX4, LARP1B, CORO6, CCT6A, WDR7, ENTPD3, RAVER2, CCDC22, GAN, BEGAIN, COL5A3, CENPL, CEP63, TOMM7,
UBB, IPO7, SSNA1, ACAP2, NSFL1C, STK17B, GGCX, NPNT, SMCO3, DZIP1, ZIC3, XK, ARL17A, TMEM185B, SLC17A1, TMEM40, GPC5, RPL28, HIP1R, KLHL17, RPS6KA6, SEPSECS, UNC5B, GPATCH2, PCDH1,
PANK2, SDR39U1, FAM53C, SOAT1, AEBP2, WAPL, NDP, PLXDC1, MYB, SCARB2, TPX2, ARHGEF6, SIRPB2, UNC80, CPOX, AMPH, TRIP11, MS4A1, PDE4C, TM6SF1, LRP1B, TOR1AIP2, NID2, DMXL1, UBQLNL,
CD28, BRD3, STYK1, THBS1, LHFPL5, DCC, KATNBL1, TMA16, CD200R1, EIF5A2, MACO1, DVL3, PLEKHA8, KRT78, STN1, CLEC2L, ZNF483, MTTP, SYNPO2L, WASF3, CENPV, CREBL2, KLHL28, ADH6, MMP20,
HLA-DRB4, HLA-DRB5, RIT2, SENP8, TARDBP, PKNOX1, UNC45B, PEG3, OTUD6A, CYS1, DNAJB2, C1QTNF3, SSH2, VEGFB, NFYB, IGF1R, IFNAR2, TBX19, ZNF705D, SFTPA1, CSF3, SLC41A2, ZNF705A, ABI3BP, UBA5,
FANCM, SIDT1, USP48, OSBPL3, MS4A6A, SPATA13, SULT2A1, ULBP1, ZNF417, NOL8, TDRKH, SSX3, MICU3, ASCL4, TNFRSF19, ZNF135, DRAM1, HDAC7, GAB3, WDR19, REPS1, GPR39, AKAP1, TTC28, MXRA5,
SPDYE1, COMMD7, KCNE4, SREK1, USP4, TBC1D32, SSX2B, ZNF607, FABP3, GARIN6, PDXK, GDE1, SLC22A1, HOMER1, SSX2, CHRM2, SSX1, ERCC4, FAM161A, PLEC, SPDYE6, RTL3, CCDC7, SPOCK1, RHOB,
ITPKB, GATA3, MYO1A, CYB561D1, SPDYE5, RHOXF1, P2RX5, HEMK1, PPP1R3D, ARL4C, CD164L2, HYI, FAM151B, MPPE1, HSFY2, HSFY1, CALM2, METTL16, FAIM, DTNA, LOC100132146, GPR155, IL1A, POU2F1, NTF4,
HK2, ALKBH7, ZNF75A, LMO2, ATP6V1D, SNAI3, LCK, GPR12, EHF, PARP12, MAPRE2, CYP2S1, SPEF2
